# snpc-4 (snRNA-activating protein complex subunit 4 homolog) (part 2 of 3)

Organism: Caenorhabditis elegans
Source: UniBind robust binding sites
Method: ChIP-seq peaks with a well-placed motif match, within 500 bases of a transcription start site

Genes with a site, most supported first, continued:
pdl-1, C27H5.9, C27H5.10, T01H3.7, usp28, dab-1, pyr-1, F07H5.3, F07H5.5, chmp-7, T24H10.1, T24H10.4, F35H8.t1, F35H8.10, taf-8, gsox-1, T09F3.4, mab-10, R166.8, R166.9, M106.6, B0334.12, ZK20.9, F13D12.8, W03C9.8,
ippk-1, marc-5, F18A11.5, zyx-1, moe-3, mecr-1, csc-1, fbxc-23, Y54G9A.17, F08G2.14, F08G2.16, Y39G8B.2, F01D5.7, lem-2, Y54E2A.7, Y53F4B.60, Y53F4B.61, hpo-29, rab-18, kbp-4, Y82E9BR.t1, sms-3, M01E10.t1, M01E10.t2, M01E10.5,
gcn-1, fbxa-71, W04B5.8, Y71H2AR.2, H05C05.1, elmd-1, hecw-1, C56G7.t1, C56G7.4, mrps-31, C46F11.7, C46F11.8, E03A3.11, dnj-16, evl-14, H38K22.8, atf-7, cct-5, F25F2.1, T23F11.8, T23F11.9, T04A8.17, F54D8.6, K10D2.5, F09F7.6,
C05D2.15, C05D2.16, C05D2.17, lgg-3, ddx-23, aldo-2, T04C9.8, T04C9.11, F40H6.t1, F40H6.7, rps-13, nfx-1, C16A3.15, mel-32, C05D11.13, T07E3.4, K04G7.1, syf-2, kap-1, hmgr-1, eco-1, C18H2.7, aco-2, eef-1B.1, F54H12.9,
C06G4.7, C14B9.t2, C14B9.13, fbxl-1, C02F5.15, F10E9.5, F10E9.7, F10E9.11, fip-1, F22B7.t1, F22B7.16, F22B7.t3, sup-5, B0523.6, 21ur-13651, ZK637.14, rpac-19, sqv-3, cyld-1, K08E5.10, vglu-2, ecps-1, taf-11.3, urm-1, swt-4,
Y39A1A.21, Y39A1A.22, smap-1, klp-7, K11D9.7, sca-1, K11D9.6, linc-129, fbxb-85, hex-3, tmie-1, W05B2.9, W05B2.10, col-93, smc-3, mib-1, gly-9, teg-1, mcm-10, T28D6.5, mir-86, his-72, cccp-1, Y43F4A.t1, Y43F4A.6,
cdk-5, rml-1, Y38C1AA.16, Y38C1AA.1, mir-269, sma-10, kgb-1, mir-5550, mrpl-55, pig-1, znf-782, Y77E11A.7, rps-28, pbs-1, K08D12.3, hrpu-2, eri-5, Y69A2AR.t2, Y69A2AR.41, mdf-2, nduv-3, Y54G2A.45, manf-1, vha-19, nape-1,
M02B7.2, algn-14, W03B1.17, htz-1, wapl-1, F28E10.8, F28E10.11, psr-1, 21ur-14740, 21ur-10115, T28H11.31, C02B10.3, 21ur-5430, C24D10.4, C24D10.6, C24D10.47, elo-6, rme-2, drp-1, fem-1, 21ur-4099, 21ur-2427, 21ur-4721, 21ur-7646, 21ur-7216,
21ur-8922, 21ur-5484, 21ur-15064, lntl-1, 21ur-4276, 21ur-9408, 21ur-15008, 21ur-9348, C06E7.95, B0350.t1, 21ur-5229, B0350.73, ugt-20, 21ur-4109, 21ur-11431, 21ur-9826, 21ur-7661, cpi-1, 21ur-14443, 21ur-9673, 21ur-13565, M03D4.77, C49A9.10, Y73B6BL.29, Y73B6BL.31,
Y73B6BL.t1, 21ur-13268, Y73B6BL.283, 21ur-1534, 21ur-9114, 21ur-7170, Y43B11AR.3, Y43B11AR.7, srlf-7, C42D4.17, cap-1, F42C5.13, mob-3, T12B3.8, C48A7.14, C48A7.15, his-59, his-60, pam-1, C08G9.6, rsp-6, dnc-4, hgrs-1, C07G1.14, C53B4.3,
sls-2.11, 21ur-8153, 21ur-5883, ndua-5, amph-1, sna-2, copg-1, gon-4, mpz-5, ced-5, F01D4.5, C02F4.9, fkb-1, F36H1.13, kdin-1, F36H1.14, ZK822.t1, ccr-4, ZC518.6, wdr-46, F08G5.3, Y55D9A.2, ZK897.2, ZK897.8, rab-19,
mdt-9, Y62E10A.20, Y62E10A.23, K09B11.13, K09B11.14, K09B11.21, K09B11.15, K09B11.16, K09B11.19, F52D4.1, 21ur-370, 21ur-5887, Y45F10D.7, sas-6, rpl-29, Y37A1A.4, 21ur-7227, 21ur-6189, 21ur-12016, 21ur-10725, mir-52, F52B11.5, 21ur-3528, 21ur-3402, 21ur-11168,
21ur-5750, 21ur-5281, 21ur-5372, 21ur-12746, sqrd-1, 21ur-936, 21ur-10600, 21ur-1019, 21ur-5163, 21ur-1098, 21ur-11194, 21ur-6630, 21ur-3485, 21ur-657, 21ur-4689, 21ur-12891, 21ur-14364, 21ur-8234, 21ur-11180, 21ur-14709, 21ur-2556, 21ur-3469, 21ur-2166, 21ur-2518, 21ur-14399,
21ur-11137, 21ur-2065, 21ur-7684, 21ur-400, 21ur-5017, 21ur-8833, 21ur-6432, tag-273, 21ur-10101, 21ur-14707, Y57G11A.225, 21ur-1504, 21ur-865, 21ur-12748, 21ur-6848, 21ur-6482, Y57G11C.33, 21ur-5825, Y57G11C.5, Y57G11C.35, Y57G11C.1140, Y57G11C.3, mrps-7, Y57G11C.57, Y57G11C.1141,
Y57G11C.1145, Y57G11C.t1, 21ur-12336, 21ur-14503, 21ur-741, qars-1, hrpu-1, Y41E3.459, 21ur-8046, clec-189, Y40H7A.t2, Y40H7A.308, Y40H7A.309, Y40H7A.310, 21ur-5366, 21ur-13209, 21ur-5053, 21ur-10333, 21ur-8517, 21ur-829, 21ur-11421, 21ur-6732, 21ur-10889, 21ur-5334, 21ur-15061,
21ur-11756, 21ur-1387, 21ur-4203, Y73F8A.1160, Y73F8A.1162, 21ur-10132, 21ur-516, 21ur-2139, 21ur-3366, 21ur-10370, 21ur-7091, 21ur-11171, 21ur-944, 21ur-15210, 21ur-8889, 21ur-10547, 21ur-14492, 21ur-4785, 21ur-3785, 21ur-8973, 21ur-10638, 21ur-8271, 21ur-9245, 21ur-5506, 21ur-4906,
21ur-8836, 21ur-9425, Y105C5A.1283, Y105C5A.1280, 21ur-10279, 21ur-2292, 21ur-13156, Y105C5A.25, 21ur-1756, 21ur-5332, 21ur-7450, 21ur-11179, 21ur-7567, 21ur-5869, 21ur-15206, Y105C5B.5, Y105C5B.t2, Y105C5B.t3, Y105C5B.11, 21ur-876, 21ur-14018, 21ur-3608, 21ur-15236, 21ur-7841, 21ur-11949,
21ur-9718, 21ur-2592, 21ur-1010, 21ur-11233, 21ur-8310, 21ur-11847, 21ur-6540, 21ur-2218, 21ur-4909, 21ur-5241, 21ur-7456, 21ur-12092, 21ur-10746, 21ur-14326, srz-39, 21ur-3599, 21ur-1201, 21ur-301, 21ur-8613, 21ur-13763, 21ur-1530, Y65A5A.2, 21ur-854, 21ur-1355, 21ur-4483,
21ur-5762, 21ur-8950, 21ur-4983, 21ur-4000, 21ur-3686, 21ur-3220, 21ur-2542, 21ur-8735, 21ur-3218, 21ur-9660, Y51H4A.940, Y51H4A.t4, 21ur-2860, 21ur-2140, 21ur-3679, 21ur-9803, 21ur-10135, Y51H4A.23, 21ur-128, 21ur-7219, arf-6, Y116A8C.9, 21ur-4497, 21ur-10232, 21ur-5524,
21ur-8455, 21ur-11445, atgp-1, C49C3.6, Y38C9B.3, wrb-1, Y50D4A.4, Y50D4A.6, T10B5.3, knl-3, lbp-9, thum-1, Y45G12B.2, lhgd-1, T20D4.15, pid-5, coh-4, Y45G5AM.9, mcm-7, unc-62, sut-2, F39G3.3, hsp-6, C37H5.5, C37H5.15,
C37H5.16, CD4.17, mir-253, F44E7.5, F44E7.13, F44E7.15, C10F3.16, dmd-7, K08B12.6, K08B12.8, dpy-11, F46E10.13, dre-1, nhr-135, F10D2.13, F10D2.15, ddo-2, C50E3.5, F19F10.11, Y97E10C.t1, C16D9.t2, C16D9.12, lmd-3, acl-14, nstp-10,
rtfo-1, K09G1.1, ztf-7, F46B6.15, R07B5.10, R07B5.11, C50H2.16, Y22F5A.11, F22E12.1, pptr-2, C13G3.6, C13G3.8, C45B11.9, T04C12.15, T04C12.21, act-2, T04C12.18, T04C12.23, T04C12.24, T04C12.28, mboa-2, pqn-70, T11F9.15, sas-5, mif-2,
rpt-1, pkc-1, F10C2.10, mir-87, F10C2.11, pqn-53, W04D2.4, rbm-25, F45D3.10, F56H9.2, ZC443.4, C34B4.11, C50B8.4, tbcb-1, H37A05.4, F53C11.4, droe-4, 21ur-15491, cyn-1, fntb-1, dlat-1, R11H6.2, pmp-3, W06A7.6, sdc-3,
T09F5.t1, cyn-7, pqn-71, linc-108, his-3, his-4, T10C6.19, skr-3, W08G11.6, F13A7.11, nhr-54, Y32B12B.4, cpl-1, fbxa-90, F49H6.8, rrn-4.15, C18D4.6, mrps-35, sws-1, Y39B6A.37, reps-1, K02E2.11, tpan-1, F28C10.5, F13C5.1,
rund-1, lgl-1, tbc-11, pifk-1B, W05H7.1, C14E2.5, B0294.3, lsy-2, hid-1, rabr-1, R11B5.t1, R11B5.11, R11B5.12, R11B5.t2, R11B5.3, aat-3, F52H2.9, F52H2.12, F47B7.12, C16B8.t1, ZK470.2, T13H2.7, T13H2.9, K02G10.9, K02G10.14,
F43C9.t1, F43C9.5, M03F4.12, tbc-7, C25F6.t2, C25F6.t3, rgs-6, C41G11.15, C54H2.10, C54H2.11, T07H6.t1, T07H6.t2, sup-7, C03B1.16, T08A9.t1, T08A9.15, gly-12, F48E3.11, ZK154.t2, ZK154.t5, C47C12.8, ZK154.6, ZK154.t3, ZK154.t4, K07E3.4,
F22F1.6, sec-16A.2, F08F1.t1, F08F1.19, K01A12.t2, K01A12.t3, K01A12.t4, K01A12.t5, K01A12.5, K01A12.9, jbts-14, R04E5.7, R04E5.t6, R04E5.17, R04E5.8, D1009.t1, D1009.7, sup-28, D1073.3, C48C5.t1, C48C5.t3, C48C5.6, F18G5.t1, oga-1, F34H10.t1,
F34H10.7, phf-34, tsp-21, C17G1.9, C17G1.11, ZC506.1, Y49A10A.2, F47B10.11, apt-9, W02H3.t1, T25C12.7, T25C12.6, trpp-9, linc-33, F52D10.13, sto-4, Y71H9A.9, T04F8.2, C40H5.t1, C40H5.13, F57G12.1, cab-1, C23H4.10, C23H4.11, F42F12.t1,
C02B4.13, C02B4.t1, mir-55, F09A5.15, K09A11.t1, R04D3.t2, rte-5, F02D10.t2, F02D10.11, acr-12, F54B11.5, C40C9.t2, C40C9.9, C04A11.8, K11E4.t1, K11E4.11, shc-3, K11E4.t3, K11E4.t4, F55F3.t1, F55F3.8, F48F7.6, irld-24, C31E10.5, C31E10.6,
rte-1, C04C11.8, C04C11.25, C33G3.t3, F28H6.7, F28H6.t1, F28H6.9, F23D12.11, M163.20, linc-54, F54E4.6, F54E4.10, F33C8.5, F33C8.10, F46F2.10, Y15E3A.5, F47C8.4, suox-1, C02C6.7, nipi-3, K09E9.5, ZK678.t2, ZK678.t5, Y7A5A.t2, Y7A5A.t3,
Y7A5A.18, Y7A5A.19, B0395.t1, B0395.10, sur-7, twf-2, F38E9.8, F59C12.t2, F59C12.7, acdh-7, T25G12.15, H18N23.2, nlp-40, rpl-7, F53G12.15, F53G12.16, acs-13, Y65B4BL.6, Y18H1A.t1, Y18H1A.8, ZC123.8, zfr-1, shc-1, Y34D9A.3, glrx-10,
vps-4, Y48G8AL.7, haf-6, Y48G8AL.19, Y48G8AR.8, mab-20, Y71G12B.37, Y71G12B.5, chaf-2, Y71G12B.30, phb-1, rpl-27A, Y37E3.21, Y37E3.27, tpxl-1, eif-2gamma, Y71F9B.9, rpl-10a, Y71F9AL.9, Y71F9AL.19, Y71F9AL.20, Y71F9AL.8, nxt-1, dnj-28, supr-1,
Y54E10BR.2, rpb-7, K09H9.11, syp-5, Y54E10A.26, Y54E10A.27, pcaf-1, inx-22, Y47G6A.25, T28F2.t1, inx-13, inx-12, rpl-13, pgk-1, uba-5, T21E3.2, egg-4, ppw-1, D1007.15, Y119C1B.10, nrd-1, eaf-1, rpl-4, B0041.8, B0041.9,
ugt-26, unc-38, pgal-1, F21F3.6, mes-3, chp-1, Y110A7A.23, Y110A7A.15, 21ur-11275, B0261.6, C01G8.1, F48C1.3, tom-1, F46F11.8, hil-5, obr-4, col-54, F33D11.t2, F33D11.15, dhhc-3, stam-1, let-391, ZK484.9, ZK484.10, ZK484.11,
K04F10.7, ncbp-1, rbx-2, glh-2, C55B7.11, mei-2, syp-6, hrpf-1, F08B6.6, F08B6.1, calu-2, rplp-2.1, teg-4, dpf-3, syp-4, H27M09.5, H27M09.6, H27M09.7, ctg-1, W01A8.8, W01A8.2, plin-1, prpf-4, ekl-1, hpo-11,
bub-1, F13G3.6, F13G3.7, F13G3.15, F13G3.10, unc-15, dcp-66, chs-1, aex-1, F27D4.4, F27D4.7, D2005.3, D2005.4, 21ur-12756, pck-2, jph-1, T22C1.15, C54G4.16, cyc-1, T02E1.9, F02E9.1, F02E9.7, lotr-1, zhp-2, K02B12.t1,
K02B12.11, ran-4, slc-25A42, cfim-1, rps-15, F36A2.9, F29D10.6, F29D10.7, F55H12.9, spd-2, F32H2.10, F32H2.15, sls-2.7, W06D4.3, pyk-1, C12C8.t1, C12C8.t6, hsp-70, cbl-1, C12C8.t2, C12C8.t5, mir-71, F16A11.6, F16A11.8, anr-20,
C17E4.15, nkb-1, skr-1, F30A10.3, lem-3, cri-1, K07A1.18, aqp-9, K07A1.t1, K07A1.19, K07A1.10, cel-1, npp-14, C16C2.9, C16C2.10, K02A11.6, K02A11.9, F26E4.7, F26E4.17, mekk-3, eif-3.C, F10G8.12, F10G8.11, B0379.6, rbm-12,
Y106G6D.5, aha-1, C25A1.15, wts-1, T20F10.2, Y106G6G.2, rps-7, mus-101, F37D6.8, mafr-1, sut-6, C34B2.9, B0205.13, H36N01.2, C35E7.9, C35E7.t1, F32B4.t1, F15D3.t1, W04G5.8, T02G6.t1, T02G6.12, vab-10, R06C1.7, Y53C10A.t3, Y53C10A.16,
F58D5.13, R05D7.3, linc-18, F56H6.15, F56H6.17, C47F8.9, C47F8.10, dlk-1, T07D10.t1, atp-1, mcrs-1, 21ur-12279, Y18D10A.3, ciao-1, C47B2.2, smu-1, M01E5.4, T04D3.8, T04D3.5, T04D3.t2, Y48G10A.2, Y87G2A.2, gpi-1, W04A8.6, pry-1,
gpr-158, etr-1, T25D3.5, K01A2.10, W08F4.3, cdc-37, T04B8.5, acdh-9, F28A10.13, F56D12.10, Y51H7C.7, Y51H7BR.t1, Y51H7BR.9, C33C12.1, fbxa-4, anr-39, gbas-1, F22E5.12, F22E5.17, T05A8.8, K12H6.10, K12H6.6, Y110A2AL.t1, Y25C1A.t1, Y25C1A.t2,
Y25C1A.13, sri-32, F39E9.10, C16C8.t1, C16C8.t2, F54D10.5, F53C3.1, rpn-11, R03H10.1, W06B4.1, hmg-11, clec-140, rpn-5, scc-1, F26G1.1, gst-7, btbd-10, ZK546.19, ZK546.18, smc-5, 21ur-11529, dsh-2, C04G6.12, vhp-1, F08B1.8,
tofu-6, F07F6.8, sahd-1, T25E4.t1, T25E4.3, C17G10.11, osta-2, C18A3.13, rab-3, F10C1.t2, F10C1.17, F10C1.18, K05F1.6, F10C1.t1, F10C1.16, linc-44, F59G1.13, vps-35, cgt-3, 21ur-12205, F59G1.14, casy-1, ran-5, R12C12.6, R12C12.13,
C30B5.2, rbmx-2, T24H7.6, clec-88, ani-2, linc-27, F58F12.1, R05G9.1, mpz-3, F18C5.t1, F18C5.13, dnj-8, T14B4.8, T14B4.t1, F31E8.12, C04A2.8, F31E8.19, C04A2.16, C04A2.t1, C04A2.11, znf-598, cin-4, kars-1, F10E7.5, F32A5.8,
F43E2.12, linc-169, D1022.4, R07G3.14, R07G3.10, R07G3.12, R07G3.16, pde-4, B0228.t1, perm-1, DH11.2, 21ur-14449, ctns-1, hel-1, F14E5.2, zyg-9, W01C9.6, F54C9.3, puf-5, rabi-1, sptf-2, eif-2Bepsilon, piga-1, F07H5.4, enol-1,
T21B10.3, T24B8.12, rpl-32, T24B8.10, T24B8.21, gldi-3, T19H5.4, sqv-8, Y53C12A.t1, Y53C12A.12, wee-1.3, 21ur-12807, T10B9.11, T10B9.12, flad-1, bath-38, F52H3.11, R05H5.3, tts-2, atad-3, vha-9, gpd-1, lin-56, R166.7, R166.10,
cdc-48.1, ccm-3, M106.3, cyn-4, copz-1, metr-1, tceb-3, gskl-1, sdhd-1, ilkp-1, lsm-1, rps-9, bigr-1, lir-3, saps-1, samp-1, rsp-1, rsp-2, hacl-1, B0334.17, gfat-1, F07A11.9, F07A11.13, F07A11.14, coa-7,
gpb-1, F44E5.13, F43G6.3, F43G6.16, clh-1, K12D12.5, mex-1, mcm-2, sre-56, dct-12, Y57A10C.9, Y57A10C.t1, mir-77, srh-70, T21B4.20, F49C5.t2, ceh-100, Y46G5A.15, acl-7, snf-4, lgc-35, F35C5.1, wago-4, F58G1.2, F58G1.7,
F18A11.8, F18A11.10, F18A11.11, Y81G3A.1, gcn-2, mrpl-20, gst-20, Y54G9A.5, C01B9.5, mcd-1, W02B8.1, W07G1.8, W07G1.7, rpb-11, W03H9.2, bop-1, men-1, imb-2, dsb-2, mog-4, F19H8.t1, F19H8.6, hhat-1, eif-3.B, W01D2.8,
E01F3.3, mir-273, Y53F4B.9, Y53F4B.11, Y53F4B.45, tig-3, linc-152, nhr-80, H10E21.1, mrpl-40, F54C4.4, T22F7.t1, grk-2, W02B3.8, ppm-1.G, dagl-2, trpp-11, fbxa-60, fbxa-54, clec-150, R06B10.8, fbxa-77, fbxa-76, fbxa-33, ZC47.8,
fbxa-79, Y67D2.2, eelo-1, Y22D7AR.t1, ddp-1, rps-15A, polh-1, frl-1, Y54F10BM.9, rbc-2, ndua-8, Y54F10AM.15, Y54F10AM.11, Y71H2AM.t1, swsn-3, rps-27A, H06I04.9, Y53G8B.3, Y53G8B.t9, R148.3, Y53G8AL.4, mir-4936, npp-9, F59A2.5, rsu-1,
C14B1.3, brc-1, snpc-3.4, mcm-5, tag-131, B0285.t1, B0285.16, cku-80, R07E5.7, C28A5.1, F56F3.t1, cpg-1, idhg-1, smc-4, F35G12.7, sel-2, F10F2.12, ppat-1, nifk-1, rpsa-1, rbg-3, B0393.12, C35D10.19, F26F4.14, C27F2.9,
wip-1, alh-1, hira-1, moc-6, F52C9.t1, F52C9.10, W03A5.2, Y32H12A.8, skpt-1, hach-1, nmad-1, C05H8.3, C05H8.4, rps-12, ska-3, F54E7.10, B0244.7, B0244.t1, B0244.t3, B0244.13, Y37B11A.t2, Y37B11A.4, W04D12.1, dnc-2, bcl-7,
mvk-1, rpn-2, C23G10.7, rps-3, sna-3, C23G10.2, C23G10.1, C56G2.21, akap-1, let-716, rbf-1, isw-1, sma-3, K04C2.t3, K04C2.10, K04C2.t1, K04C2.t2, K04C2.9, K04C2.11, rpn-6.1, rfl-1, F11H8.6, ger-1, rps-21, 21ur-10581,
21ur-7304, rpl-6, mml-1, alh-12, lpd-7, rpl-9, R13A5.16, cup-5, ZK783.8, rpl-35, C14B9.t1, C14B9.14, crn-7, F09G8.7, cec-1, mrpl-32, C04D8.2, C04D8.4, F22B7.t2, hadb-1, B0303.7, F44E2.7, mir-80, K01F9.6, mir-238,
famh-136, lin-9, unc-32, ZK637.19, ZK643.9, ZK643.2, ZK643.5, saeg-2, clu-1, prp-40, unc-16, ZK1098.13, hcp-3, 21ur-9360, ech-6, cbp-1, usp-46, cnx-1, ZK632.16, F40F12.9, F40F12.11, mog-1, ttll-4, K08E5.7, rde-4,
cox-14, mev-1, jmjd-4, C38H2.4, acdh-11, Y39A1A.t1, Y39A1A.29, Y39A1A.10, com-1, M142.3, Y47D3A.1, pola-1, Y47D3A.14, aakb-2, obr-1, T28D6.14, tba-7, T28D6.10, T28D6.13, T28D6.15, dpy-18, Y47D3B.16, Y66D12A.24, Y66D12A.t1, Y66D12A.28,
Y66D12A.29, Y41C4A.8, Y41C4A.9, Y41C4A.18, Y41C4A.24, immp-1, C18D11.10, C18D11.3, Y56A3A.6, znf-593, Y56A3A.22, Y75B8A.41, pph-4.1, Y75B8A.31, Y75B8A.33, pie-1, sql-1, Y111B2A.25, Y37D8A.4, mrg-1, spcs-2, rbm-7, ZK1010.10, Y39E4B.6, cpf-2,
Y43F4B.10, aldo-1, T12D8.5, W06F12.7, cox-6C, F29C4.9, daf-1, pnp-1, grl-26, K02D7.t1, K02D7.8, ears-2, uncp-18, garr-1, rpl-15, F41A4.t1, F41A4.3, Y55F3BR.t1, Y55F3BR.16, Y55F3BR.2, Y55F3AM.9, txt-4, K03H6.t1, K03H6.9, K03H6.10,
K03H6.5, nhr-92, nhr-87, rpi-2, snn-1, egl-4, vha-11, Y38F2AL.11, sec-61.B, epg-9, Y69A2AR.t1, Y94H6A.3, ubxn-2, Y94H6A.t1, Y54G2A.t5, Y54G2A.t2, Y54G2A.t3, Y54G2A.70, Y54G2A.t4, Y54G2A.40, samt-1, Y67D8A.9, elks-1, ltah-1.2, CC8.2,
nape-2, 21ur-14903, spe-40, bris-1, srh-220, pcn-1, M01H9.6, ubc-9, K08F11.6, memi-1, cyp-31A3, nhr-104, 21ur-10967, 21ur-10792, eor-1, H06H21.11, eif-1.A, Y17G9A.85, 21ur-8864, T08B6.62, T08B6.63, C09B9.t1, 21ur-4266, C09B9.80, soc-2,
21ur-4409, 21ur-8507, sls-2.12, sls-2.19, F36H12.14, 21ur-7377, F36H12.65, F36H12.66, Y4C6B.t2, 21ur-8015, 21ur-8422, 21ur-11141, 21ur-8126, 21ur-14029, F41H10.36, 21ur-14955, 21ur-9807, 21ur-10398, 21ur-9498, T12E12.44, 21ur-9548, 21ur-9930, 21ur-14200, 21ur-7504, 21ur-8348,
21ur-14076, 21ur-8998, 21ur-5823, 21ur-3069, 21ur-2966, 21ur-3128, 21ur-1012, 21ur-385, 21ur-2781, 21ur-13960, 21ur-4977, 21ur-987, 21ur-3616, 21ur-4658, 21ur-1819, 21ur-14959, 21ur-11523, 21ur-3600, 21ur-8734, 21ur-14896, sams-3, 21ur-9021, 21ur-13559, 21ur-13066, 21ur-5956,
21ur-15284, 21ur-6936, lin-33, 21ur-10305, 21ur-6836, 21ur-7653, 21ur-5766, H32C10.99, inx-7, rps-25, 21ur-11026, K02B2.37, 21ur-2935, C46G7.5, 21ur-2354, 21ur-13480, 21ur-14025, 21ur-2933, 21ur-13702, 21ur-14006, H16O14.76, 21ur-223, 21ur-10778, 21ur-6053, 21ur-10885,
sqd-1, bli-6, hrpf-2, 21ur-12837, 21ur-12696, puf-11, Y73B6BL.45, smy-7, 21ur-8382, 21ur-10058, Y73B6BL.273, best-9, C43G2.t2, 21ur-15262, 21ur-12215, drh-1, cest-5.1, C01B10.9, C01B10.46, hil-7, C01B10.45, C01B10.48, Y73B6A.1, lin-45, dyci-1,
C17H12.34, C17H12.31, lip-1, C05B10.17, T05A12.7, T22D1.5, T22D1.8, B0478.25, cogc-2, ZC477.3, rde-8, cyn-12, C34D4.4, rpc-1, rps-8, rtw-6, Y40C5A.16, Y40C5A.17, T12B3.7, oef-1, dif-1, F32E10.10, cla-1, F45E4.15, F45E4.6,
imp-3, ric-3, ntl-4, rps-2, C49H3.12, C49H3.15, mcm-3AP, F20D12.10, rig-4, C18F3.9, sax-7, C18F3.11, faah-2, K07H8.9, D2096.7, mes-6, F42A9.18, linc-126, F21D5.3, F21D5.7, T28C6.8, spr-2, mppb-1, C46C2.8, C46C2.11,
trcs-1, T13F2.6, pis-1, K07F5.21, tbc-3, uba-1, ipla-7, gtbp-1, K08F4.3, K08F4.14, tsp-12, T14G10.10, rack-1, K04D7.17, mspn-1, mask-1, gpa-7, 21ur-9078, cyb-1, orc-5, dnc-1, lsm-7, fic-1, pfd-1, F01G4.6,
C08F8.13, cpt-2, gtl-1, B0035.3, pfd-4, B0035.22, F54E12.2, catp-8, M04B2.10, Y24F12A.1, ragc-1, T12A7.2, gdh-1, ZK829.7, ZK617.t1, ZK617.10, ZK617.14, T12G3.11, F11A10.9, mig-32, F11A10.6, B0001.4, tag-335, vkmt-1, rps-23,
dpm-3, F08G5.t2, F08G5.t3, F08G5.15, F08G5.21, F08G5.t1, F08G5.18, F53B2.8, unc-31, ZK897.4, mbk-2, F09E8.11, ttr-45, unc-26, kdp-1, gcl-1, puf-3, afmd-2, rsd-2, sru-9, 21ur-14061, 21ur-5112, 21ur-2289, 21ur-814, 21ur-10266,
21ur-14890, 21ur-13133, C08F11.7, C08F11.6, fbxa-215, 21ur-168, 21ur-7831, nyn-1, 21ur-5002, 21ur-8910, 21ur-8250, 21ur-3273, 21ur-5418, 21ur-7732, 21ur-1548, 21ur-5092, 21ur-949, 21ur-6919, 21ur-6056, 21ur-5870, 21ur-9512, 21ur-5931, gly-10, 21ur-630, 21ur-677,
21ur-13408, 21ur-2390, 21ur-3357, 21ur-4993, 21ur-9411, 21ur-7479, 21ur-10833, 21ur-6048, 21ur-8219, 21ur-7368, 21ur-11924, 21ur-1770, 21ur-3377, 21ur-3006, 21ur-6501, 21ur-15654, 21ur-5150, 21ur-2729, 21ur-7799, 21ur-10195, 21ur-12962, 21ur-14929, 21ur-2090, 21ur-3880, 21ur-541,
21ur-3533, 21ur-5874, 21ur-5664, 21ur-7512, 21ur-2193, 21ur-4407, 21ur-1417, 21ur-12249, 21ur-14559, 21ur-6204, 21ur-2190, 21ur-8874, 21ur-6497, 21ur-12559, 21ur-1757, 21ur-264, 21ur-4034, 21ur-11714, 21ur-13644, 21ur-6201, 21ur-823, 21ur-666, 21ur-2698, 21ur-3129, 21ur-9948,
21ur-13936, 21ur-13490, 21ur-805, 21ur-639, 21ur-2115, 21ur-2460, 21ur-3100, 21ur-3875, 21ur-5599, 21ur-6688, 21ur-15685, 21ur-9637, 21ur-2034, 21ur-3681, 21ur-1314, 21ur-4024, 21ur-14204, 21ur-1612, 21ur-133, 21ur-3788, 21ur-8854, 21ur-11792, 21ur-8962, 21ur-520, 21ur-4882,
21ur-7107, 21ur-6635, 21ur-6518, 21ur-10543, 21ur-5413, 21ur-1182, 21ur-3617, 21ur-9632, 21ur-7301, 21ur-10703, egl-23, 21ur-6008, 21ur-7353, 21ur-9648, 21ur-2042, 21ur-3869, 21ur-3431, 21ur-10498, Y37A1B.t1, Y37A1B.334, irld-56, 21ur-2838, 21ur-12154, 21ur-12222, 21ur-6334,
21ur-4789, 21ur-10038, 21ur-6105, 21ur-4787, 21ur-3488, 21ur-3684, 21ur-15650, semo-1, 21ur-2337, 21ur-8849, 21ur-6344, 21ur-6354, cfp-1, F52B11.2, 21ur-860, 21ur-8313, 21ur-7212, nkcc-1, srz-42, 21ur-1408, 21ur-2486, 21ur-15456, 21ur-7178, 21ur-1960, 21ur-11129,
21ur-2974, 21ur-3965, 21ur-10057, 21ur-5576, 21ur-7127, 21ur-15119, 21ur-13043, 21ur-5863, 21ur-5517, 21ur-15671, 21ur-5535, 21ur-15409, 21ur-4326, 21ur-2181, 21ur-3576, 21ur-13875, 21ur-1958, 21ur-5648, 21ur-13927, 21ur-5312, 21ur-1358, 21ur-863, 21ur-10968, 21ur-106, 21ur-2644,
21ur-10380, 21ur-10765, 21ur-1902, 21ur-4379, 21ur-13611, 21ur-15686, 21ur-6006, 21ur-5519, 21ur-11160, 21ur-5114, 21ur-10002, 21ur-11396, 21ur-3074, 21ur-2163, 21ur-3410, 21ur-284, 21ur-7950, 21ur-8679, 21ur-5699, 21ur-7962, 21ur-5585, 21ur-699, 21ur-9939, 21ur-6284, 21ur-13632,
mir-798, 21ur-8416, 21ur-11582, 21ur-5380, 21ur-5409, 21ur-11583, 21ur-6695, 21ur-4477, 21ur-2043, 21ur-3926, 21ur-12966, 21ur-15254, 21ur-4853, 21ur-13362, 21ur-12064, 21ur-2149, 21ur-1578, 21ur-1659, 21ur-562, 21ur-8052, 21ur-13891, 21ur-9088, 21ur-2884, 21ur-5188, 21ur-2224,
21ur-8061, 21ur-3543, 21ur-4382, 21ur-3030, 21ur-10385, 21ur-15421, 21ur-15255, 21ur-10042, Y64G10A.355, Y67A10A.13, 21ur-1072, 21ur-5594, 21ur-140, 21ur-5356, 21ur-2063, 21ur-15466, 21ur-14276, 21ur-6459, 21ur-6255, 21ur-3420, 21ur-14605, 21ur-5509, 21ur-10577, 21ur-5550, 21ur-14855,
21ur-1077, 21ur-598, 21ur-6206, 21ur-1438, 21ur-3472, 21ur-1081, 21ur-8754, tra-3, 21ur-2764, 21ur-5049, 21ur-6793, 21ur-7892, 21ur-7991, 21ur-4786, 21ur-11106, 21ur-6428, 21ur-11460, 21ur-12004, 21ur-12140, 21ur-5238, 21ur-4134, 21ur-5019, 21ur-2742, 21ur-4096, 21ur-1831
